PRRX2 (paired related homeobox 2)
Homo sapiens, ChEA3 tissue library, innate immunity

Content: genes co-expressed with the factor in samples of this tissue

Co-expressed genes (300):
PCOLCE, DPT, CCKAR, LHX8, PCSK9, LCE2A, PSG1, HSPB6, TWIST2, ASPN, PAX9, CPXM2, ISLR, SVEP1, PAMR1, XG, CCL11, CYP39A1, FMOD, PDGFRA, F10, PRRX1, PODN, FBN2, ABI3BP,
DCN, FST, COL6A6, NLRP10, HSPB2, LAYN, FOXF2, HAND2, FGF5, PSG9, OMD, TACSTD2, SLC9A5, ITPRIPL1, PDGFRB, PSG10P, OR10A6, NPR1, PTGFR, GPT, CD1B, RRP1B, CD248, CYP4F2, MAN1C1,
CYS1, MFAP4, CD1A, MXRA8, PSG5, LURAP1L, HR, COL16A1, DDR2, FZD2, SLC27A3, FOXQ1, SOD3, ESPNL, FBLN1, QPRT, CREB3L1, ADAM33, RHO, FOXE3, ITGA8, FFAR4, TMEM45B, CD1E, CAVIN1,
HSPG2, FAP, PALD1, GALNT5, TAL1, DCANP1, CTNNAL1, PCDHGA12, AQP3, CDR2L, KCTD17, ISYNA1, GALNT18, CLDN1, THY1, C1orf115, PRSS3, RFXAP, SUGCT, CARD9, DUOXA1, FKBP1B, RAB33A, CLDN3, FCER2,
GLIS2, SSTR1, PRELP, RBMS2, LRRN4CL, JCAD, PPP1R16A, GAS1, HSPB2-C11orf52, KIAA1671, DUOX1, C1R, GASK1A, SGCD, IL13RA2, RASSF7, ALOX15, PRPS1, COL15A1, GUCA1A, ITGBL1, ANGPTL2, TIFAB, CLEC10A, NTN4,
ROGDI, SH2D5, WNT5B, TAPT1, ACOT7, MID2, KIFC2, APOL4, GPD1L, VCL, EPS8L2, MIR1199, KHDC1L, NAGPA, SLIT3, KCNK6, PERP, SPR, FBN1, KDELR3, GPC3, FURIN, FHOD1, AL513523.1, AL513523.2,
ADAM12, VASN, GLT8D2, STK32C, RRS1, MYO1C, HOMER2, EFEMP2, CXCR2P1, EHD2, RECK, CST1, SERPINE2, ADAM15, B3GNT6, TGFBR3, MOCOS, RAB15, SPINT2, PDLIM4, KRTAP1-5, CISH, PSG8, PALLD, AKAP5,
DUOXA2, TRIM10, CLMP, MMP2, GCSHP4, PCDHGA4, SLC12A9, SH3D19, GAS6, DUXAP2, GSTM5, ENTREP1, TMEM102, ADAMTSL4, PTPRO, TPRG1, XKR3, GREM1, RAMP1, RP11-136C24.3, THSD4, GLIS1, F2R, EVL, PAGE5,
SIX5, CMTM8, GSN, HRCT1, FGL2, UTF1, FNDC1, SLC30A4, SH2D4A, MMP12, MMP25, CA5AP1, CD164L2, SLC1A1, TTC9C, RP5-850E9.3, RAP1GAP, TMEM273, PSG7, BGN, NXF4, IL1RAP, RUFY4, DUOX2, SEPHS1,
FGF7, VASH1, MME, PPM1F, PTGER3, SUFU, RHPN1, BMPER, INSRR, POLD1, SLC35F3, ARHGEF15, KCNK13, MARVELD1, RP11-114M1.3, QSOX1, NAAA, CMKLR2, BLTP2, TSKS, SPN, CTTNBP2, OR7E12P, CREBL2, CLEC4A,
NMNAT3, CCDC88B, PIGZ, TRAM2, PHOSPHO1, HPS5, DHRS2, MEOX2, ITIH6, AOX1, ZBTB46, SOX18, TSC22D4, TAX1BP3, FUT7, ADAMTS5, AGPAT1, RP4-620F22.3, ELK1P1, PPP1R7, SNED1, SLC66A1LP, CRH, C10orf105, COL10A1,
CPZ, PRAG1, PARVA, GALNT16, F2RL2, MRTFA, CD74, MPTX1, GPX3, DLC1, TRIM15, LOXL1, NR2F6, FAM53A, CCDC80, TLE5, TBX2, RP11-49I11.3, PFKP, NXPH3, CXCL12, RP11-38O14.5, CRYBB3, MYORG, ACKR4
